# HOMATROPINE METHYLBROMIDE

Organism: Homo sapiens
Source: Probes & Drugs

Targets (5):
- CHRM3 (cholinergic receptor muscarinic 3): antagonist
- CHRM2 (cholinergic receptor muscarinic 2): antagonist
- CHRM1 (cholinergic receptor muscarinic 1): antagonist
- CHRM4 (cholinergic receptor muscarinic 4): antagonist
- CHRM5 (cholinergic receptor muscarinic 5): antagonist
